Organism: Homo sapiens
Source: ChEA3 tissue library, prostate
Content: genes co-expressed with the factor in samples of this tissue

Co-expressed genes (300):
ZNF28, THUMPD3, C21orf91, LACTB, KLHL8, MTRF1L, ZNF600, NANP, BAG5, ZNF14, HSPA14, ZNF845, TXNL4B, STAM, CTR9, LRRC8B, ZNF57, RAMAC, KLHL11, PRPF18, NIFK, SPTY2D1, RP2, MRPS31, PET117,
ZNF525, TRIM23, C2orf69, TXNL1, MFAP3, MFAP1, SRFBP1, RP11-618P13.1, SLC30A5, AC006116.27, NUP50, EAF1, MTERF1, ALG10, ZNF816, PUS3, LARP4, RABL3, MPZL3, CYCS, CCNT1, RP11-27I1.4, RPP38, SNAPC5, DNAJA1,
ZNF830, IDE, TNFRSF10A, PTER, TYW3, ETF1, FBXW10B, ZNF420, ANKRD18EP, SUCLA2, PPAT, CDADC1, LEO1, AGGF1, RP11-611O2.3, FASTKD5, ZKSCAN2, ZNF256, JADE3, VMA12, OBI1, LL22NC03-80A10.6, PEX12, LIN54, SFMBT1,
DHX32, DBT, HDX, NIPAL1, ZNF823, ZNF267, UTP15, UTP3, WDR89, JPH1, API5, PPA1, FKBP4, MIER3, NRAS, TOPORS, CTD-2331H12.8, SLC30A6, NUS1, MRPL35, PRELID3B, RARS1, ATG4A, COQ10B, ARK2N,
YIPF5, RCL1, RINT1, HBS1L, ATF1, SMNDC1, ZNF41, WDR36, MMAA, GRPEL2, ZNF286A, ZFAND2A, MTPN, GCLM, SH2D4A, PELO, RPL23AP55, C3orf38, ZNF805, ZNF184, GTPBP10, MIS12, GSK3B, PIGBOS1, ABHD5,
FBXO28, POLR3B, C5orf24, ABCB7, NSUN3, PNPLA8, PSMC2, SEC24A, GPAM, RAB9A, ANKEF1, CTC-459F4.6, CWC15, MRPL46, SLC25A17, LRIF1, ZBTB6, PPP2R2A, PGM2, RMC1, COIL, CENPBD1P, TMEM209, DNAJC25, HOMER1,
MAPK6, DGKE, PUDP, TAX1BP1, ACTR8, ARCN1, RAD17, CRNKL1, GTF2A2, TBK1, RXYLT1, VPS37A, DDX52, KIF2A, DCUN1D1, CPT2, SLC71A1, ZBTB33, ASB7, POMP, TP53RK, KBTBD6, EIF4G2, CDYL, VPS4B,
DCTN6, RPF1, LNX2, ZNF883, MED31, DRG1, TSNAX, FBXW11, SLC25A51, HSDL2, CREB1, OLA1, RANBP6, SLC31A1, MKRN3, IDH3A, GTF2B, ZNG1E, ARPP19, CWC22, QRSL1, COPB1, SMU1, COPS2, THAP5,
DHX29, CCDC47, BMS1, RNF6, REEP3, OSTM1, RIOK3, CSNK1G1, GALNT4, THAP9, PSMD7, POLR2B, SDAD1, CDK14, USP38, CSTF3, NDUFV2P1, LAP3, MAK16, ZNF816-ZNF321P, NARS2, SRD5A3, OSBPL11, PGCKA1, MARS2,
SLC41A2, RRN3, GTF2A1, HSPD1, ATL3, PPID, ZNF260, NKRF, NUP88, UBE4A, BLTP3B, UFL1, ZNF232, ASNSD1, GK, PIGW, PRRG4, DLD, SIRAL1, KCTD21, MED21, VTA1, PRPS1P2, MPHOSPH6, ZNF800,
AKTIP, REST, ORMDL2, TGDS, DSG2, DPH3, PSMD12, NDUFV2, APOOL, SMIM15, YME1L1, TCP1, POLR1B, RCOR1, DARS1, NOL7, ZXDB, ZNF92, ZNF134, CMAS, SELENOI, TSG101, TMED5, MID2, KLHL9,
FAM91A1, NPM1, CHRNA5, TRMT10C, CTTNBP2NL, APOBEC3B, NECAP1, TIFA, TPMT, STRBP, TMEM128, TMF1, WDR3, TMED7-TICAM2, RP11-61N20.3, ISCA1, PSMD1, ASF1A, SLC25A1P5, DCP1A, SRPRB, PLAA, FBXO30, ANKRD20A17P, TFAM

Transcription factor: ZNF468 (zinc finger protein 468)
